# GO0007517 muscle organ development

Organism: Mus musculus
Source: miEAA, miRWalk GO mature

microRNAs (24):
mmu-miR-449a-5p, mmu-miR-181a-5p, mmu-miR-541-5p, mmu-miR-149-5p, mmu-miR-340-5p, mmu-miR-223-3p, mmu-miR-451a, mmu-miR-136-5p, mmu-miR-425-5p, mmu-miR-124-3p, mmu-miR-30e-5p, mmu-miR-182-5p, mmu-let-7b-5p, mmu-miR-297a-5p, mmu-miR-195a-5p, mmu-miR-24-3p, mmu-miR-15a-5p, mmu-miR-758-3p, mmu-miR-199a-5p, mmu-miR-17-5p, mmu-miR-34a-5p, mmu-miR-93-5p, mmu-miR-7b-5p, mmu-miR-9-5p
